Organism: Candida albicans SC5314
Source: Gene Ontology annotations
Aspect: biological process
Evidence codes: IEA electronic annotation

Genes annotated directly (1):
- SLM2 (phosphatidylinositol 4,5-bisphosphate-binding protein): acts upstream of or within, IEA

Further genes annotated to more specific terms (4):
- CAALFM_C401950WA (F-actin-capping protein subunit beta)
- CAALFM_CR01180WA (uncharacterized protein)
- MYO2 (myosin 2)
- PFY1 (profilin)

GO term: cell-cell fusion
A cellular process in which two or more cells combine together, their plasma membrane fusing, producing a single cell. In some cases, nuclei fuse, producing a polyploid cell, while in other cases, nuclei remain separate, producing a syncytium.
Identifier: GO:0140253
Synonyms: cell cell fusion; plasma membrane fusion
Parent terms: is a cellular process
Child terms with annotated genes: cytogamy (5)
